PMC10201771-12864 2023 9385 MOESM1 ESM.xlsx-ST18-Unnamed 1 ST18
Homo sapiens, Enrichr library Rummagene transcription factors

Study: PMC10201771
Set type: gene sets mined from supplementary tables of open-access papers
Resource: https://rummagene.com/

Genes (67):
ABO, ACTC1, ADA, ADAMTS4, ARHGAP8, BCL2A1, CAT, CEACAM18, CEMIP, CHRDL2, CLCA4, CSF3R, CXCL9, DGAT2, DHRS9, DUOXA2, ELOVL7, EPHX1, EVI2A, FAM107B, FAM20A, FN3K, GCNT3, GPX4, IDO1,
IRF5, ITGA2, LAMA1, LRP8, MMP7, MT-ATP6, MT-CO2, MT-ND1, MUC1, NDUFB10, NKAIN4, NMT2, NRG2, PCBD1, PDX1, PFKFB1, PKLR, RAB11B, RASA2, RASGRP3, RGL1, RGS3, S100A8, S100A9, S100G,
SDHA, SELENBP1, SERPINB2, SERPINB5, SLC27A4, SLC46A1, SORBS3, SSTR1, SYTL2, SYTL3, TFPI2, TNFRSF11B, TRPV5, TSKU, TUBA8, VKORC1L1, ZC3H7B
